microRNA set: DNA double-strand break processing involved in repair via single-strand annealing (GO:0010792)
Species: Homo sapiens
Database: miEAA, GO Annotations indirect mature

microRNAs (106):
- hsa-miR-1-3p
- hsa-miR-1207-3p
- hsa-miR-1227-3p
- hsa-miR-1236-5p
- hsa-miR-1247-3p
- hsa-miR-1252-3p
- hsa-miR-1291
- hsa-miR-1343-3p
- hsa-miR-137-3p
- hsa-miR-141-5p
- hsa-miR-147a
- hsa-miR-15a-5p
- hsa-miR-15b-5p
- hsa-miR-16-5p
- hsa-miR-18a-5p
- hsa-miR-18b-5p
- hsa-miR-195-5p
- hsa-miR-19a-3p
- hsa-miR-19b-3p
- hsa-miR-2054
- hsa-miR-206
- hsa-miR-210-3p
- hsa-miR-221-5p
- hsa-miR-25-3p
- hsa-miR-25-5p
- hsa-miR-28-3p
- hsa-miR-299-5p
- hsa-miR-29a-3p
- hsa-miR-29b-2-5p
- hsa-miR-29b-3p
- hsa-miR-29c-3p
- hsa-miR-3074-5p
- hsa-miR-30a-5p
- hsa-miR-30b-5p
- hsa-miR-30c-5p
- hsa-miR-30d-5p
- hsa-miR-30e-5p
- hsa-miR-3124-3p
- hsa-miR-3163
- hsa-miR-3174
- hsa-miR-32-5p
- hsa-miR-328-3p
- hsa-miR-340-5p
- hsa-miR-363-3p
- hsa-miR-3663-3p
- hsa-miR-367-3p
- hsa-miR-3671
- hsa-miR-3688-3p
- hsa-miR-373-3p
- hsa-miR-374c-3p
- hsa-miR-375-3p
- hsa-miR-377-5p
- hsa-miR-421
- hsa-miR-4252
- hsa-miR-4268
- hsa-miR-4422
- hsa-miR-4448
- hsa-miR-4477b
- hsa-miR-4537
- hsa-miR-455-3p
- hsa-miR-4662a-5p
- hsa-miR-4691-5p
- hsa-miR-4735-3p
- hsa-miR-4765
- hsa-miR-495-3p
- hsa-miR-5002-3p
- hsa-miR-513b-3p
- hsa-miR-5186
- hsa-miR-545-3p
- hsa-miR-548a-3p
- hsa-miR-548ar-3p
- hsa-miR-548az-3p
- hsa-miR-548e-3p
- hsa-miR-548f-3p
- hsa-miR-550b-2-5p
- hsa-miR-5582-3p
- hsa-miR-5589-3p
- hsa-miR-5688
- hsa-miR-574-5p
- hsa-miR-577
- hsa-miR-607
- hsa-miR-6072
- hsa-miR-6086
- hsa-miR-613
- hsa-miR-633
- hsa-miR-6499-3p
- hsa-miR-6516-5p
- hsa-miR-658
- hsa-miR-659-3p
- hsa-miR-6749-3p
- hsa-miR-6772-3p
- hsa-miR-6775-3p
- hsa-miR-6777-3p
- hsa-miR-6783-3p
- hsa-miR-6792-3p
- hsa-miR-6818-5p
- hsa-miR-6851-3p
- hsa-miR-6891-3p
- hsa-miR-708-3p
- hsa-miR-7152-5p
- hsa-miR-744-5p
- hsa-miR-767-5p
- hsa-miR-7856-5p
- hsa-miR-8073
- hsa-miR-92a-3p
- hsa-miR-92b-3p
